GO term: negative regulation of blood vessel endothelial cell migration
Species: Rattus norvegicus
Database: Gene Ontology annotations
Description: Any process that stops, prevents, or reduces the frequency, rate or extent of the migration of the endothelial cells of blood vessels.
Identifier: GO:0043537
Synonyms: down regulation of blood vessel endothelial cell migration; down-regulation of blood vessel endothelial cell migration; downregulation of blood vessel endothelial cell migration
Parent terms: is a negative regulation of endothelial cell migration; is a regulation of blood vessel endothelial cell migration
Regulates: negatively regulates blood vessel endothelial cell migration
Child terms with annotated genes: negative regulation of cell migration involved in sprouting angiogenesis (44)
Aspect: biological process
Evidence codes: IEA electronic annotation; IMP mutant phenotype; ISO sequence orthology; ISS sequence or structural similarity

Genes annotated directly (10):
- Dll4 (delta like canonical Notch ligand 4): acts upstream of or within, ISO
- Mir15b (microRNA 15b): acts upstream of, ISO | involved in, ISO
- Mir193 (microRNA 193): involved in, IMP (occurs in myocardium; results in movement of microvascular endothelial cell) PMID:28735866
- Mir29b1 (microRNA 29b-1): involved in, IMP (occurs in myocardium; occurs in microvascular endothelial cell) PMID:28315330
- Mir29b2 (microRNA 29b-2): involved in, IMP (occurs in myocardium; occurs in microvascular endothelial cell) PMID:28315330
- Hrg (histidine-rich glycoprotein): involved in, ISS; ISO
- Mir29b-3 (microRNA mir-29b-3): involved in, IMP (occurs in myocardium; occurs in microvascular endothelial cell) PMID:28315330
- Hrgl1 (histidine-rich glycoprotein like 1): involved in, ISS; ISO
- Mir200b (microRNA 200b): acts upstream of, ISO | involved in, ISO
- Tgfb1 (transforming growth factor, beta 1): involved in, ISS; IEA; ISO

Genes annotated directly: involved in, IEA; ISO (7):
Angpt2, Angpt4, Atp2b4, Fgf2, Thbs1, Tnf, Vash1

Genes annotated directly: involved in, ISO (24):
- Acvrl1 (activin A receptor like type 1)
- Apoe (apolipoprotein E)
- Csnk2b (casein kinase 2 beta)
- Gadd45a (growth arrest and DNA-damage-inducible, alpha)
- Hmgb1 (high mobility group box 1)
- Jup (junction plakoglobin)
- Mecp2 (methyl CpG binding protein 2)
- Mef2c (myocyte enhancer factor 2C)
- Mir129-1 (microRNA 129-1)
- Mir129-2 (microRNA 129-2)
- Mir132 (microRNA 132)
- Mir133b (microRNA 133b)
- Mir137 (microRNA 137)
- Mir152 (microRNA 152)
- Mir204 (microRNA 204)
- Mir212 (microRNA 212)
- Mir322 (microRNA 322)
- Mir322-2 (microRNA mir-322-2)
- Mir503 (microRNA 503)
- Mir503-2 (microRNA mir-503-2)
- Mir92a1 (microRNA 92a-1)
- Mir92a2 (microRNA 92a-2)
- Pparg (peroxisome proliferator-activated receptor gamma)
- Rgcc (regulator of cell cycle)

Genes annotated directly: acts upstream of, ISO (5):
Mir24-1, Mirlet7b, Mir101a, Mir101-2, Mir24-2

Further genes annotated to more specific terms (37):
- Card10 (caspase recruitment domain family, member 10)
- Hdac5 (histone deacetylase 5)
- Itgb1bp1 (integrin subunit beta 1 binding protein 1)
- Klf4 (KLF transcription factor 4)
- Map2k5 (mitogen activated protein kinase kinase 5)
- Meox2 (mesenchyme homeobox 2)
- Mir146a (microRNA 146a)
- Mir16-2 (microRNA 16-2)
- Mir193a (microRNA 193a)
- Mir196a1 (microRNA 196a-1)
- Mir196a2 (microRNA 196a-2)
- Mir199a2 (microRNA 199a-2)
- Mir19b1 (microRNA 19b-1)
- Mir19b2 (microRNA 19b-2)
- Mir200c (microRNA 200c)
- Mir205 (microRNA 205)
- Mir206 (microRNA 206)
- Mir20a (microRNA 20a)
- Mir22 (microRNA 22)
- Mir221 (microRNA 221)
- Mir26a1 (microRNA 26a-1)
- Mir361 (microRNA 361)
- Mir410 (microRNA 410)
- Mir494 (microRNA 494)
- Mir497 (microRNA 497)
- Mirlet7a-2 (microRNA let-7a-2)
- Mirlet7a1 (microRNA let-7a-1)
- Mirlet7c-1 (microRNA let-7c)
- Mirlet7c-2 (microRNA let-7a-3)
- Mmrn2 (multimerin 2)
- Notch1 (notch receptor 1)
- Pdcd10 (programmed cell death 10)
- Pik3r2 (phosphoinositide-3-kinase regulatory subunit 2)
- Rhoa (ras homolog family member A)
- Spred1 (sprouty-related, EVH1 domain containing 1)
- Stard13 (StAR-related lipid transfer domain containing 13)
- Tbxa2r (thromboxane A2 receptor)
